Organism: Mus musculus
Source: MSigDB 2026.2.Mm, Mammalian Phenotype Ontology

Members (20):
- Blm (Bloom syndrome, RecQ like helicase)
- Bpgm (2,3-bisphosphoglycerate mutase)
- Cdk5rap2 (CDK5 regulatory subunit associated protein 2)
- Cldn12 (claudin 12)
- E2f4 (E2F transcription factor 4)
- Exoc6 (exocyst complex component 6)
- Heph (hephaestin)
- Kcnn4 (potassium intermediate/small conductance calcium-activated channel, subfamily N, member 4)
- Kit (Kit proto-oncogene receptor tyrosine kinase)
- Lig1 (ligase I, DNA, ATP-dependent)
- Myb (Myb proto-oncogene, transcription factor)
- Myo1c (myosin IC)
- Polg (polymerase (DNA directed), gamma)
- Prkag1 (protein kinase, AMP-activated, gamma 1 non-catalytic subunit)
- Scarb1 (scavenger receptor class B, member 1)
- Smc6 (structural maintenance of chromosomes 6)
- Son (Son DNA binding protein)
- Spta1 (spectrin alpha, erythrocytic 1)
- Tpi1 (triosephosphate isomerase 1)
- Tspan33 (tetraspanin 33)

Set: MP_MACROCYTOSIS
condition in which erythrocytes are larger than normal in size
Exact source: MP:0000248
